GeneRIF Biological Term Annotations
Organism: Homo sapiens
Source: Harmonizome
Statements describing functions of genes distilled from biomedical publications

## topiramate
A hexose derivative that is 2,3:4,5-di-O-isopropylidene-beta-D-fructopyranose in which the hydroxy group has been converted to the corresponding sulfamate ester. It blocks voltage-dependent sodium channels and is used as an antiepileptic and for the prevention of migraine. (Chemical Entities of Biological Interest Ontology, CHEBI_63631)
Genes: CA12, FABP2, GRIK1

## sid
Genes: DMBT1, KCNQ1, KCNQ3, SRA1

## pub
Genes: CYLD, NGLY1, OTULIN, VCP

## skase
Genes: ADIPOQ, SPHK1

## s224
Genes: ATR, ATRIP, CDK2

## sciatica
Pain in the lower back and hip radiating in the distribution of the sciatic nerve. (Human Phenotype Ontology, HP_0011868)
Genes: COMT, CRP, IFNG, IL6, MMP1

## mageg1
Genes: NSMCE3, SMC5, SMC6

## thrombasthenia
Genes: ITGA2, ITGA2B, ITGB3

## dehydroascorbic
Genes: GSTP1, IKBKB, SLC2A12, SLC2A2, TNF

## p120kaiso
Genes: CTNND1, ZBTB33

## synostoses
Genes: FGF9, NOG

## lysophosphatidylethanolamine
A glycerophosphoethanolamine resulting from partial hydrolysis of a phosphatidylethanolamine, which removes one of the fatty acid groups. The structure is depicted in the image where R(1) = acyl, R(2) = H or where R(1) = H, R(2) = acyl. (Chemical Entities of Biological Interest Ontology, CHEBI_64574)
Genes: ADGRE5, LIPG, LPAR1, LPCAT3

## reflexes
Genes: CNTNAP2, CRH, MPZ, RAB7A, SPAST

## carbimazole
Genes: GHRL, RETN, TPO, TSHR

## kif3
Genes: CDH2, KIF3A, KIF3B, PKP4

## mg2i
Genes: KLRK1, MAPK1, MAPK3, PIK3CG, PLCG1

## gangliosidosis
Genes: GLB1, HEXA, HEXB

## meningoencephalitis
A central nervous system disease that involves encephalitis which occurs along with meningitis. (Human Disease Ontology, DOID_10554)
Genes: CFI, CLDN5, CREBBP, CXCL13, S100B

## foxf2
forkhead box F2. FOXF2 encodes forkhead box F2, one of many human homologues of the Drosophila melanogaster transcription factor forkhead. FOXF2 is expressed in lung and placenta, and has been shown to transcriptionally activate several lung-specific genes. [provided by RefSeq, Jul 2008] (NCBI Entrez Gene Database, 2295)
Genes: FOXF2, MIR182, MTSS1, RECK

## mir548b
Genes: AXL, MIR374A, MIR548B

## mirna342
Genes: MIR191, MIR342, MIR510

## distended
Genes: ACTG2, CCK

## phe163
Genes: FCGR2A, FCGR2B

## p263e6
Genes: PHACTR1, PITX2, ZFHX3

## puff
Genes: ANKK1, DRD2, DRD4, OPRM1, SLC6A3, SLC6A4

## p38p53wip1
Genes: CDKN2A, MAPK1, PPM1D, TP53

## pc6
Genes: BMP2, CALD1, PCSK5, NHERF1

## polysubstance
Genes: CNR1, SLC22A3

## sec24
Genes: SEC24A, SEC24D

## semiscale
Genes: MKI67, MLANA

